Organism: Mus musculus
Source: CellMarker 2.0
Tissue: Pituitary
Condition: normal

Marker genes (6):
- Cdh1 (cadherin 1): experiment (PMID 34161279)
- Krt18 (keratin 18): experiment (PMID 34161279)
- Krt8 (keratin 8): experiment (PMID 34161279)
- Rbpms (RNA binding protein gene with multiple splicing): review (PMID 33976139)
- Sox2 (SRY (sex determining region Y)-box 2): experiment (PMID 34161279)
- Sox9 (SRY (sex determining region Y)-box 9): experiment (PMID 34161279)

Cell type: Stem cell, Pituitary
Cell Ontology: CL:0000034
Papers: Single nucleus multi-omics regulatory landscape of the murine pituitary. Nature communications 2021 (PMID 33976139) | Interleukin-6 is an activator of pituitary stem cells upon local damage, a competence quenched in the aging gland. Proceedings of the National Academy of Sciences of the United States of America 2021 (PMID 34161279)
